Organism: Mus musculus
Source: Enrichr library MGI Mammalian Phenotype Level 4 2024
Set type: genes associated with a phenotype
Resource: http://www.informatics.jax.org/

Genes (20):
- Tpo (thyroid peroxidase)
- Slc26a4 (solute carrier family 26, member 4)
- Thra (thyroid hormone receptor alpha)
- Duox2 (dual oxidase 2)
- Ap1g1 (adaptor protein complex AP-1, gamma 1 subunit)
- Tshr (thyroid stimulating hormone receptor)
- Slc26a7 (solute carrier family 26, member 7)
- Thrb (thyroid hormone receptor beta)
- Tg (thyroglobulin)
- Atcay (ATCAY kinesin light chain interacting caytaxin)
- Manba (mannosidase, beta A, lysosomal)
- Lhx3 (LIM homeobox protein 3)
- Wfs1 (wolframin ER transmembrane glycoprotein)
- Cga (glycoprotein hormones, alpha subunit)
- Fas (Fas cell surface death receptor)
- Nkx2-1 (NK2 homeobox 1)
- Marveld2 (MARVEL (membrane-associating) domain containing 2)
- Runx2 (runt related transcription factor 2)
- Slc30a10 (solute carrier family 30, member 10)
- Abca5 (ATP-binding cassette, sub-family A member 5)

Gene set: Abnormal Thyroid Follicle Morphology MP:0004696
